Pathway: Posttranslational regulation of adherens junction stability and dissassembly
Species: Mus musculus
Database: NCI-Nature Pathway Interaction Database, Enrichment Map gene sets
Note: members projected from human orthologs

Genes (47):
- Abl1 (Abl proto-oncogene 1, non-receptor tyrosine kinase)
- Adam10 (a disintegrin and metallopeptidase domain 10)
- Arf6 (ARF GTPase 6)
- Bdnf (brain derived neurotrophic factor)
- Cables1 (CDK5 and Abl enzyme substrate 1)
- Casp3 (caspase 3)
- Cbll1 (Cbl proto-oncogene like 1)
- Cdh1 (cadherin 1)
- Cdh2 (cadherin 2)
- Crebbp (CREB binding protein)
- Ctnna1 (catenin alpha 1)
- Ctnnb1 (catenin beta 1)
- Ctnnd1 (catenin delta 1)
- Dnm2 (dynamin 2)
- Dsp (desmoplakin)
- Egf (epidermal growth factor)
- Egfr (epidermal growth factor receptor)
- Fyn (Fyn proto-oncogene, Src family tyrosine kinase)
- Gdnf (glial cell line derived neurotrophic factor)
- Gfra1 (glial cell line derived neurotrophic factor family receptor alpha 1)
- Gna12 (guanine nucleotide binding protein, alpha 12)
- Gna13 (guanine nucleotide binding protein, alpha 13)
- Hgs (HGF-regulated tyrosine kinase substrate)
- Hras (Hras proto-oncogene, GTPase)
- Igf1r (insulin-like growth factor I receptor)
- Igf2 (insulin-like growth factor 2)
- Iqgap1 (IQ motif containing GTPase activating protein 1)
- Jup (junction plakoglobin)
- Mep1b (meprin 1 beta)
- Met (met proto-oncogene, receptor tyrosine kinase)
- Mmp3 (matrix metallopeptidase 3)
- Mmp7 (matrix metallopeptidase 7)
- Nme1 (NME/NM23 nucleoside diphosphate kinase 1)
- Ntrk2 (neurotrophic tyrosine kinase, receptor, type 2)
- Ptpn1 (protein tyrosine phosphatase, non-receptor type 1)
- Ptpn6 (protein tyrosine phosphatase, non-receptor type 6)
- Rab5a (RAB5A, member RAS oncogene family)
- Rab7 (RAB7, member RAS oncogene family)
- Rac1 (Rac family small GTPase 1)
- Ret (ret proto-oncogene)
- Rin2 (Ras and Rab interactor 2)
- Robo1 (roundabout guidance receptor 1)
- Slit1 (slit guidance ligand 1)
- Snx1 (sorting nexin 1)
- Src (src proto-oncogene, non-receptor tyrosine kinase)
- Tiam1 (T cell lymphoma invasion and metastasis 1)
- Zbtb33 (zinc finger and BTB domain containing 33)
